Organism: Rattus norvegicus
Source: MSigDB C2, Enrichment Map gene sets
Note: members projected from human orthologs

Genes (25):
- Hck (HCK proto-oncogene, Src family tyrosine kinase)
- Lyn (LYN proto-oncogene, Src family tyrosine kinase)
- Prnp (prion protein)
- Vegfa (vascular endothelial growth factor A)
- Nrg1 (neuregulin 1)
- Src (SRC proto-oncogene, non-receptor tyrosine kinase)
- Lama1 (laminin subunit alpha 1)
- Tgfb2 (transforming growth factor, beta 2)
- Fgfr1 (Fibroblast growth factor receptor 1)
- Slit2 (slit guidance ligand 2)
- App (amyloid beta precursor protein)
- Fyn (FYN proto-oncogene, Src family tyrosine kinase)
- Fgr (FGR proto-oncogene, Src family tyrosine kinase)
- Tgfbr1 (transforming growth factor, beta receptor 1)
- Pla2g2a (phospholipase A2 group IIA)
- Tgfb3 (transforming growth factor, beta 3)
- Serpinc1 (serpin family C member 1)
- Lck (LCK proto-oncogene, Src family tyrosine kinase)
- Blk (BLK proto-oncogene, Src family tyrosine kinase)
- Smad2 (SMAD family member 2)
- Fgf2 (fibroblast growth factor 2)
- Tgfb1 (transforming growth factor, beta 1)
- Flt1 (Fms related receptor tyrosine kinase 1)
- Yes1 (YES proto-oncogene 1, Src family tyrosine kinase)
- Tgfbr2 (transforming growth factor, beta receptor 2)

Pathway: PID_GLYPICAN_1PATHWAY
